t cell apoptotic process
Homo sapiens, Harmonizome dataset GO Biological Process Annotations

Any apoptotic process in a T cell, a type of lymphocyte whose defining characteristic is the expression of a T cell receptor complex. (Gene Ontology, GO_0070231)

Link: http://amigo.geneontology.org/amigo/term/GO:0070231
Set type: biological process
Association: gene-biological process associations from curated gene annotations
Measurement: association by literature curation

Genes (14):
- GLI3 (GLI family zinc finger 3)
- DNAJA3 (DnaJ heat shock protein family (Hsp40) member A3)
- BCL10 (BCL10 immune signaling adaptor)
- BCL2L11 (BCL2 like 11)
- DFFA (DNA fragmentation factor subunit alpha)
- CLC (Charcot-Leyden crystal galectin)
- BAX (BCL2 associated X, apoptosis regulator)
- BAK1 (BCL2 antagonist/killer 1)
- RIPK1 (receptor interacting serine/threonine kinase 1)
- AKT1 (AKT serine/threonine kinase 1)
- RPS6 (ribosomal protein S6)
- FASLG (Fas ligand)
- IL2RA (interleukin 2 receptor subunit alpha)
- FAS (Fas cell surface death receptor)
